Transcription factor: THAP7 (THAP domain containing 7)
Species: Homo sapiens
Database: ChEA3 tissue library, cervix
Content: genes co-expressed with the factor in samples of this tissue

Co-expressed genes (300):
LRRC14, AP5B1, YDJC, JMJD4, HPS6, SLC33A2, MYL5, FASTKD4, DUS1L, LENG9, C8orf82, SHARPIN, GMPPB, ANTKMT, TPRN, TIGD5, PHB2, NT5C, TRAPPC14, E4F1, GFUS, KB-226F1.4, CCDC78, HAGHL, PYCR3,
PAXX, GPS1, NAPRT, RHOT2, METRN, MIIP, GPT, FASTK, TBL3, EME2, TRAF4, COMTD1, AJM1, FBXL6, TRMT61A, RANBP1, THOC6, ARMC7, TEDC1, LRFN4, TAS1R3, DUS3L, BBC3, TIMM44, ZFPM1,
DALRD3, HSF1, MCRIP2, CDT1, TSSC4, FAAP100, PUSL1, TOR2A, KLHL17, RPUSD1, SLC25A10, GPAA1, TNFRSF12A, GLI4, ABHD8, DNASE1L2, GPR137, SLC26A1, AMDHD2, FBXL9P, PIM3, NUBP2, BRAT1, HDAC10, TELO2,
GLTPD2, CHTF18, TIMM29, MAMDC4, TRMT2A, APRT, TEDC2, FUOM, ASPSCR1, APC2, UBALD1, JUNB, ALKBH2, PCNX3, AP5Z1, POLRMT, SLC16A3, N4BP3, C19orf25, PKMYT1, NDOR1, DXO, ADCK5, TSPAN4, PROB1,
PLEKHJ1, RP11-216L13.21, RHBDL1, TARBP2, FSCN2, CRACR2B, IFRD2, SLC7A5P1, TAF1C, PEX11G, CTU2, SNAPC4, IER2, PRAP1, FZD9, ABHD17A, PIGQ, MUS81, CIMAP1B, NOTUM, LZTR1, CASKIN2, PLEKHF1, ZDHHC8, F12,
SLC39A13, FUT7, CIAO3, FAM53A, SLC52A2, RFNG, NCAPH2, HES4, TONSL, AARS2, UAP1L1, APBA3, RP11-20I23.3, WDR24, OPLAH, ZNF598, NTN3, PTGES2, RECQL4, RCE1, IRF2BP1, DCAF15, NME3, NDUFA11, CAPN10,
C19orf67, MYADML2, PISD, LSMEM2, SCRIB, PKN3, ABHD16B, GAS2L1, H2AC25, SLC4A2, GTF2IP13, FCSK, TMEM150A, NPW, RP11-216M21.1, TMEM161A, TEPSIN, ZBTB48, MAPK12, MAP3K11, STPG3, FBXL15, ATG4D, PPP1R16A, TPRA1,
BCAR1, SPSB2, SSBP4, C22orf15, CILP2, MLST8, PPP1R35, BOP1, PRR22, RIMBP3, RHBDD3, PABPN1L, ARRDC1, GCAT, CTC-398G3.1, ART5, ZNF707, CAPN15, C8G, HCFC1R1, PRR25, PNPLA2, WDR90, HEXIM2, DPP7,
SLC49A3, FSTL3, NECAB3, MYBBP1A, TRIM80P, AC002310.13, SSC4D, GRIN3B, MAFA, YJU2B, PMS2P2, LRRC8E, IGFALS, H3C8, SELENOM, CBARP, ZC3H3, PCYT2, SPHK1, ADAT3, RAB26, DVL2, DCXR, ZNF646, ARMC5,
TP53I13, DNLZ, IL17RC, ABTB2, BRD2, LIME1, NPDC1, SLC25A47, PGP, MRPL38, SIGIRR, CLIC3, SPSB3, LMF2, TRIM47, CARD9, OXLD1, RHPN1, SLC2A8, OVOL3, ZNHIT2, SEMA3G, AXIN1, PLEKHG4, SPATA2L,
SIRT7, GRIN1, FBXW5, ARHGAP23P1, TIMM13, EPOP, RP11-452D2.2, GREP1, H2AC4, DHX30, SMPD2, BOLA1, FAM222A, CARNS1, PRSS56, RAB34, BRICD5, TRMT1, PUF60, ATAD3B, GS1-393G12.13, H2AX, CRYGN, MIGA2, POLR2J,
WDR18, NFKB2, CLUH, ASPNAT, PNKP, MVD, EGFL7, ARVCF, RPS19BP1, SMIM29, MIEF2, TMEM184A, RP11-45M22.4, TTI2, CTDSP1, CITED4, DHX34, NSMF, GALK1, C1orf159, FREY1, CYP2T1P, MAPK7, TRABD, EGLN2
